Watermelon mosaic virus 2 (isolate USA): curated Gene Ontology annotations
Source: UniProt-GOA
Evidence codes: ISS sequence or structural similarity

host cell cytoplasm (cellular component, GO:0030430)
- P18478 (Genome polyprotein): located in, ISS
